Organism: Mus musculus
Source: Mouse Genome Informatics, Mammalian Phenotype annotations of single-gene genotypes

Genes whose perturbation gives this phenotype (24):
- Capn10 (calpain 10): Capn10<tm1Ksp>/Capn10<tm1Ksp> PMID:15044459
- Cck (cholecystokinin): Cck<tm1Lcs>/Cck<tm1Lcs> PMID:10330022
- Cftr (CF transmembrane conductance regulator): Cftr<tm1Kth>/Cftr<tm1Kth> PMID:7560099
- Clock (clock circadian regulator): Clock<m1Jt>/Clock<m1Jt> PMID:20562852
- Col5a3 (collagen, type V, alpha 3): Col5a3<tm1Dgr>/Col5a3<tm1Dgr> PMID:21293061
- Cpa1 (carboxypeptidase A1, pancreatic): Cpa1<tm1.1Satom>/Cpa1<tm1.1Satom> PMID:30045879
- Ctrb1 (chymotrypsinogen B1): Ctrb1<em1Toth>/Ctrb1<em1Toth> PMID:32678161
- Ctrl (chymotrypsin-like): Ctrl<em1Toth>/Ctrl<em1Toth> PMID:32678161
- Eif2ak3 (eukaryotic translation initiation factor 2 alpha kinase 3): Eif2ak3<tm1Dron>/Eif2ak3<tm1Dron> PMID:11430819
- Fut1 (fucosyltransferase 1): Fut1<tm1Sdo>/Fut1<tm1Sdo> PMID:14967068
- Glis3 (GLIS family zinc finger 3): Glis3<tm1Hiha>/Glis3<tm1Hiha> PMID:19481545
- Homer1 (homer scaffolding protein 1): Homer1<tm1Mhd>/Homer1<tm1Mhd> PMID:14505576
- Homer2 (homer scaffolding protein 2): Homer2<tm1Mhd>/Homer2<tm1Mhd> PMID:12860966
- Ift88 (intraflagellar transport 88): Ift88<Tg737Rpw>/Ift88<Tg737Rpw> PMID:15580285
- Ins2 (insulin II): Ins2<Akita>/Ins2<Akita> PMID:19955657
- Lepr (leptin receptor): Lepr<db>/Lepr<db> PMID:19955657
- Nkx2-2 (NK2 homeobox 2): Nkx2-2<tm3Suss>/Nkx2-2<tm3Suss> PMID:21856296
- Pcsk1 (proprotein convertase subtilisin/kexin type 1): Pcsk1<em2Irli>/Pcsk1<em2Irli> PMID:35245347
- Reg1 (regenerating islet-derived 1): Reg1<tm1Okam>/Reg1<tm1Okam> PMID:12475793
- Scg3 (secretogranin III): Scg3<Gt(VICTR20)13Lex>/Scg3<Gt(VICTR20)13Lex> PMID:29281094
- Slc26a6 (solute carrier family 26, member 6): Slc26a6<tm1Smua>/Slc26a6<tm1Smua> PMID:17053783
- Slc8a1 (solute carrier family 8 (sodium/calcium exchanger), member 1): Slc8a1<tm1Herc>/Slc8a1<+> PMID:21659499
- Sycn (syncollin): Sycn<tm1Rja>/Sycn<tm1Rja> PMID:11839820
- Ubr1 (ubiquitin protein ligase E3 component n-recognin 1): Ubr1<tm1Avar>/Ubr1<tm1Avar> PMID:16311597

Further genes annotated to more specific terms (243):
Tlr3, Tlr2, Ceacam2, Sphkap, Cisd2, Gper1, Ctss, Myd88, Pbx1, Rapgef4, Il4, Bad, Mapk8, Cckar, Vamp8, Sidt2, Hmga1, Ank2, C1qtnf5, Trib3, Insr, Cyb5r4, Ripply3, Mpc2, Rarres2,
Ttc39aos1, Ucn3, Gnao1, Sytl1, Wdr13, Pttg1, Pik3cb, Fem1b, Vamp4, Sgms1, Prkcd, Sstr5, Manf, Gipr, Snap25, C1qtnf9, Rab37, Ace, Insm1, Spop, Dach1, Ffar1, Mir216a, Fcgr2b, Dhtkd1,
Mir216b, Il2, Pax6, Gpr27, Stxbp3, Prss3b, B2m, Pzp2, Aqp7, Rai1, Map3k14, Cartpt, Abcc8, Itpr1, Ppia, Lrp5, Gal, Kcnh6, Hadh, Neurod1, Rpl13a, Tlr5, Ighm, Top3b, Sytl4,
Ctsl, Rapgef3, Ahcyl1, Akap5, Arfgef3, Fkbp1b, E2f1, Cd38, Nnt, Cdkal1, Eif2s1, Kl, Foxa1, Ppm1d, Sertad1, Pdcd1lg2, Cadps2, Mir184, Gpr68, Hnf1b, Cacna1d, H2, P2ry14, Aire, Myrip,
Cadm1, Bhlha15, Trh, Pfkm, Ptprn, Prkag2, Zfp14, Melk, Slc2a4, Phpt1, Mbd2, Dpp4, Serpini2, Cuzd1, Oprm1, Mapk14, Bmal1, Tgfb1, Kcnj11, Afmid, Hnf1a, Rps6kb1, Mnx1, Lep, Tnfrsf9,
Slc39a8, Nnat, Chgb, Uox, Mpg, F2rl1, Abhd6, Pdzd2, Prf1, Mirc36, Mir217, Ctsb, Trex1, Slc30a8, Gast, Sox4, Lat, Lpin1, Pde3b, Upk1a, Fam3b, Rbm4, Tlr7, Stat4, Ccpg1,
Atxn2, Ifng, Alx3, Samd4, Pgr, Tpcn2, Pax4, Il6, Tnfrsf1b, Kcnb1, Pla2g4a, Gjd2, Socs1, 1700016L21Rik, Ripk3, Wfs1, Gcgr, Kcnk16, Gem, Pik3r1, Nos2, Nkx6-1, Pcsk2, Ciita, Rims2,
Dbh, Tcirg1, Gck, Gad2, Sgpp2, Irak3, Mtus1, Pdx1, Pask, Ctla4, Ilrun, Mirc13, Rph3al, Esr2, Ctrc, Nampt, Hhip, Men1, Aqp12, Lpo, Hipk3, Sirt1, Ccdc80, Smad3, Mapk13,
Mertk, Thbs1, Il1rl1, Aldh1b1, Sell, Nlrp1a, Anxa7, Hprt1, Irs2, Mafa, Sec61a1, Myt1, Prlr, Chrm3, Atf4, Rnf213, Mir375, Irs1, Or12d17, Thra, Gpd2, Ptgs2, Slc39a5, H2-Ab1, Tgfbi,
Kmt2b, Flicr, Gpr142, Cd36, Ghrl, Adipoq, Slc9b2, Prkaa2, Spink1, Rps6, Ero1b, Ffar4, Hint2, Unc13a, Icos, Sec23b, Cacna1e, Adra1b

Phenotype: abnormal pancreas physiology
any functional anomaly of the organ that secretes pancreatic juice into the duodenum and secretes glucagon and insulin into the bloodstream
Identifier: MP:0002693
Synonyms: abnormal pancreas function
Parent terms: is a abnormal gland physiology
Child terms with annotated genes: pancreas inflammation (72); abnormal pancreas secretion (160); decreased susceptibility to induced pancreatitis (4); abnormal pancreas regeneration (3); abnormal pancreatic islet cell apoptosis (18); abnormal endocrine pancreas physiology (177); abnormal exocrine pancreas physiology (10); increased pancreas apoptosis (3)
